Set: MP_ABNORMAL_HINDBRAIN_SIZE
Species: Mus musculus
Database: MSigDB 2026.2.Mm, Mammalian Phenotype Ontology
Description: deviation from the average range of hindbrain size compared to normal
Exact source: MP:0012262

Members (13):
Hif1a Erf Csnk2a1 Zfp423 Pak1ip1 Tmem67 Dyrk1a Smg9 Kdm2b Hgs Itgb1 Dennd1a Hsd17b7
